long-chain fatty-acyl-CoA metabolic process
Rattus norvegicus, Gene Ontology annotations

The chemical reactions and pathways involving long-chain fatty-acyl-CoAs, any derivative of coenzyme A in which the sulfhydryl group is in a thioester linkage with a long-chain fatty-acyl group. A long-chain fatty acid has an aliphatic tail containing 13 to 22 carbons.

Identifier: GO:0035336
Synonyms: long-chain fatty acyl CoA metabolic process; long-chain fatty acyl-CoA metabolism
Parent terms: is a fatty-acyl-CoA metabolic process
Child terms with annotated genes: long-chain fatty-acyl-CoA biosynthetic process (10); long-chain fatty-acyl-CoA catabolic process (4)
Aspect: biological process
Evidence codes: IBA biological aspect of ancestor; IEA electronic annotation; ISO sequence orthology

Genes annotated directly (7):
- Acsl3 (acyl-CoA synthetase long-chain family member 3): involved in, IBA
- Acsl4 (acyl-CoA synthetase long-chain family member 4): involved in, IBA
- Dgat1 (diacylglycerol O-acyltransferase 1): involved in, ISO
- Dgat2 (diacylglycerol O-acyltransferase 2): involved in, IEA; ISO
- Far1 (fatty acyl CoA reductase 1): involved in, IBA; IEA; ISO
- Far2 (fatty acyl CoA reductase 2): involved in, ISO
- Them5 (thioesterase superfamily member 5): involved in, IEA; ISO

Further genes annotated to more specific terms (13):
Acsl6, Elovl4, Acot7, Cesl1, Elovl7, Ces1f, Elovl5, Elovl3, Acsl5, Elovl1, Elovl6, Acot2, Acsl1
